abnormal cell wall organization during nitrogen starvation
Schizosaccharomyces pombe, PomBase single-locus phenotype annotations

A cellular process phenotype in which cell wall organization is abnormal when the cell is subject to nitrogen starvation. Cell wall organization results in the assembly, arrangement of constituent parts, or disassembly of the fungal-type cell wall.

Identifier: FYPO:0006382
Synonyms: abnormal cell wall organisation during nitrogen starvation; abnormal cell wall organization during nitrogen depletion; abnormal cell wall organization during nitrogen deprivation; abnormal fungal-type cell wall organization during nitrogen starvation
Parent terms: is a abnormal cell wall organization

Genes whose perturbation gives this phenotype (1):
- cnx1 (calnexin Cnx1): cnx1-mini (partial_amino_acid_deletion, Not assayed or wild type, microscopy) PMID:25803873
